Organism: Homo sapiens
Source: Human Phenotype Ontology gene annotations

Genes with this phenotype in their diseases (1):
- GATA6 (GATA binding protein 6): heart defects, congenital, and other congenital anomalies (OMIM:600001, 1/15); Pancreatic hypoplasia-diabetes-congenital heart disease syndrome (ORPHA:2255, occasional)

Phenotype: Double outlet left ventricle
A congenital defect of heart development characterized by origin of both pulmonary artery and aorta from the morphological left ventricle.
Identifier: HP:0011581
Parent terms: is a Abnormal left ventricle morphology
